Organism: Arabidopsis thaliana
Source: Gene Ontology annotations
Aspect: molecular function
Evidence codes: IEA electronic annotation

Genes annotated directly (1):
- APG1 (S-adenosyl-L-methionine-dependent methyltransferases superfamily protein): enables, IEA

GO term: 2-methyl-6-solanyl-1,4-benzoquinone methyltransferase activity
Catalysis of the reaction: 2-methyl-6-solanyl-1,4-benzoquinone + S-adenosyl-methionine = 2,3-dimethyl-6-solanyl-1,4-benzoquinone + S-adenosyl-homocysteine.
Identifier: GO:0051742
Synonyms: MSBQ methyltransferase activity
Parent terms: is a S-adenosylmethionine-dependent methyltransferase activity
